# SULCONAZOLE

Organism: Homo sapiens
Source: Probes & Drugs

Targets (58):
- ADORA3 (adenosine A3 receptor): biochemical pActivity 5.28; cellular pActivity 5.7
- ADRA2A (adrenoceptor alpha 2A): cellular pActivity 5.6
- ADRA2B (adrenoceptor alpha 2B): cellular pActivity 5.62
- ADRA2C (adrenoceptor alpha 2C): biochemical pActivity 4.72; cellular pActivity 5.72
- AGTR1 (angiotensin II receptor type 1): biochemical pActivity 4.77
- AMPC: biochemical pActivity 4.78
- AR (androgen receptor): biochemical pActivity 5.01
- CACNA1C (calcium voltage-gated channel subunit alpha1 C): biochemical pActivity 5.28
- CHRM1 (cholinergic receptor muscarinic 1): biochemical pActivity 4.75; cellular pActivity 5.74
- CHRM3 (cholinergic receptor muscarinic 3): biochemical pActivity 4.96; cellular pActivity 5.8
- CHRM4 (cholinergic receptor muscarinic 4): cellular pActivity 5.83
- CHRM5 (cholinergic receptor muscarinic 5): cellular pActivity 5.66
- CYP1A2 (cytochrome P450 family 1 subfamily A member 2): cellular pActivity 6.22
- CYP2C19 (cytochrome P450 family 2 subfamily C member 19): cellular pActivity 7.8
- CYP2C9 (cytochrome P450 family 2 subfamily C member 9): cellular pActivity 6.7
- CYP2D6 (cytochrome P450 family 2 subfamily D member 6 (gene/pseudogene)): cellular pActivity 6.1
- CYP3A4 (cytochrome P450 family 3 subfamily A member 4): biochemical pActivity 6.7; cellular pActivity 7.16
- DNAB: biochemical pActivity 5.26
- DRD2 (dopamine receptor D2): biochemical pActivity 4.62
- DRD3 (dopamine receptor D3): biochemical pActivity 4.57; cellular pActivity 5.74
- FYN (FYN proto-oncogene, Src family tyrosine kinase): cellular pActivity 5.43
- HIF1A (hypoxia inducible factor 1 subunit alpha): biochemical pActivity 5.0
- HMOX1 (heme oxygenase 1): biochemical pActivity 5.96
- HMOX2 (heme oxygenase 2): biochemical pActivity 4.31
- HSP90AA1 (heat shock protein 90 alpha family class A member 1): biochemical pActivity 6.53
- HTR2A (5-hydroxytryptamine receptor 2A): cellular pActivity 5.68
- HTR2B (5-hydroxytryptamine receptor 2B): cellular pActivity 5.62
- HTR2C (5-hydroxytryptamine receptor 2C): cellular pActivity 5.7
- HTT (huntingtin): biochemical pActivity 4.45
- IDO1 (indoleamine 2,3-dioxygenase 1): biochemical pActivity 5.19; cellular pActivity 4.53
- IDO2 (indoleamine 2,3-dioxygenase 2): cellular pActivity 5.0
- KCNH2 (potassium voltage-gated channel subfamily H member 2): biochemical pActivity 5.62
- KMT2A (lysine methyltransferase 2A): biochemical pActivity 5.05
- LMNA (lamin A/C): biochemical pActivity 4.55
- MAPK1 (mitogen-activated protein kinase 1): biochemical pActivity 5.12
- MAPT (microtubule associated protein tau): biochemical pActivity 4.6
- MDH1 (malate dehydrogenase 1): biochemical pActivity 4.7
- MEN1 (menin 1): biochemical pActivity 5.05
- NPSR1 (neuropeptide S receptor 1): biochemical pActivity 4.8
- NR1H4 (nuclear receptor subfamily 1 group H member 4): biochemical pActivity 5.16
- NR1I2 (nuclear receptor subfamily 1 group I member 2): biochemical pActivity 5.57
- NR3C1 (nuclear receptor subfamily 3 group C member 1): biochemical pActivity 4.7
- OPRD1 (opioid receptor delta 1): biochemical pActivity 5.11
- OPRK1 (opioid receptor kappa 1): biochemical pActivity 5.77
- PDE3A (phosphodiesterase 3A): biochemical pActivity 4.54
- PDE4D (phosphodiesterase 4D): biochemical pActivity 5.16
- PF3D7_1443900: biochemical pActivity 6.24
- POLB (DNA polymerase beta): biochemical pActivity 4.7
- RAD51 (RAD51 recombinase): biochemical pActivity 5.01
- RORC (RAR related orphan receptor C): biochemical pActivity 4.85
- SKA: biochemical pActivity 5.57
- SLC6A2 (solute carrier family 6 member 2): cellular pActivity 5.7
- SLC6A3 (solute carrier family 6 member 3): biochemical pActivity 5.04; cellular pActivity 5.81
- SLC6A4 (solute carrier family 6 member 4): biochemical pActivity 6.29; cellular pActivity 6.98
- TACR2 (tachykinin receptor 2): cellular pActivity 5.54
- TBXAS1 (thromboxane A synthase 1): cellular pActivity 6.74
- TP53 (tumor protein p53): biochemical pActivity 4.7
- USP2 (ubiquitin specific peptidase 2): biochemical pActivity 4.6
